# decreased aggression towards mice

Organism: Mus musculus
Source: Mouse Genome Informatics, Mammalian Phenotype annotations of single-gene genotypes

when compared to controls, subjects exhibit less than normal level of domineering, assaultive posture and/or hostile physical action towards other mice

Genes whose perturbation gives this phenotype (24):
- Arhgap32 (Rho GTPase activating protein 32): Arhgap32<tm1Taki>/Arhgap32<tm1Taki> PMID:26979507
- Arx (aristaless related homeobox): Arx<tm1.1Jno>/Y PMID:19587282
- Bbs1 (Bardet-Biedl syndrome 1): Bbs1<tm1Vcs>/Bbs1<tm1Vcs> PMID:18032602
- Bbs4 (Bardet-Biedl syndrome 4): Bbs4<Gt1Nk>/Bbs4<Gt1Nk> PMID:16794820
- Chst3 (carbohydrate sulfotransferase 3): Chst3<tm1Tmu>/Chst3<tm1Tmu> PMID:23118208
- Dyrk1a (dual-specificity tyrosine phosphorylation regulated kinase 1a): Dyrk1a<em1Kzy>/Dyrk1a<+> PMID:29223763
- En2 (engrailed 2): En2<tm1Alj>/En2<tm1Alj> PMID:16935268
- Esr1 (estrogen receptor 1 (alpha)): Esr1<tm1.1(cre)And>/Esr1<+> PMID:24739975
- Fmr1 (fragile X messenger ribonucleoprotein 1): Fmr1<tm1Cgr>/Fmr1<tm1Cgr> PMID:21215802
- Gdi1 (GDP dissociation inhibitor 1): Gdi1<tm1Toni>/Y PMID:12354782
- Grin1 (glutamate receptor, ionotropic, NMDA1 (zeta 1)): Grin1<tm1Bhk>/Grin1<tm1Bhk> PMID:15265649
- Gtf2ird1 (general transcription factor II I repeat domain-containing 1): Gtf2ird1<tm1Lro>/Gtf2ird1<tm1Lro> PMID:17680805
- Hdac4 (histone deacetylase 4): Hdac4<em1Hcu>/Hdac4<em1Hcu> PMID:32153359
- Mag (myelin-associated glycoprotein): Mag<tm1Rod>/Mag<tm1Rod> PMID:23118208
- Myt1l (myelin transcription factor 1-like): Myt1l<em1Jdd>/Myt1l<+> PMID:34614421
- Nlgn1 (neuroligin 1): Nlgn1<em1Taku>/Nlgn1<+> PMID:28841651; Nlgn1<em1Taku>/Nlgn1<em1Taku> PMID:28841651
- Nlgn4l (neuroligin 4-like): Nlgn4l<Gt(XST093)Byg>/Nlgn4l<Gt(XST093)Byg> PMID:18227507
- Ophn1 (oligophrenin 1): Ophn1<tm1Bill>/Y PMID:17728457
- Rgs4 (regulator of G-protein signaling 4): Rgs4<tm1Dgen>/Rgs4<tm1Dgen> PMID:21215802
- Slitrk4 (SLIT and NTRK-like family, member 4): Slitrk4<tm1.1Jaru>/Y PMID:38736483
- Syn3 (synapsin III): Syn3<tm1Pggd>/Syn3<tm1Pggd> PMID:23280234
- vc (vacillans): vc/vc
- Vmn2r65 (vomeronasal 2, receptor 65): Vmn2r65<tm1.1Dlc>/Vmn2r65<tm1.1Dlc> PMID:30550786
- Zic2 (zinc finger protein of the cerebellum 2): Zic2<tm1Jaru>/Zic2<+> PMID:22355535

Further genes annotated to more specific terms (16):
- Trpc2 (transient receptor potential cation channel, subfamily C, member 2)
- Kirrel3 (kirre like nephrin family adhesion molecule 3)
- Gria1 (glutamate receptor, ionotropic, AMPA1 (alpha 1))
- Gng8 (guanine nucleotide binding protein (G protein), gamma 8)
- Vmn2r53 (vomeronasal 2, receptor 53)
- Nos1 (nitric oxide synthase 1, neuronal)
- Cdh2 (cadherin 2)
- Mc5r (melanocortin 5 receptor)
- Drd2 (dopamine receptor D2)
- Lsamp (limbic system-associated membrane protein)
- Gad2 (glutamic acid decarboxylase 2)
- Pten (phosphatase and tensin homolog)
- Crebbp (CREB binding protein)
- Cyp19a1 (cytochrome P450, family 19, subfamily a, polypeptide 1)
- Grn (granulin)
- Apba2 (amyloid beta precursor protein binding family A member 2)

Identifier: MP:0003863
Synonyms: reduced aggression towards mice
Parent terms: is a decreased aggression; is a abnormal aggression towards conspecific
Child terms with annotated genes: decreased aggression towards male mice (17)
